GO0097060 synaptic membrane
Mus musculus, miEAA, miRWalk GO mature

microRNAs (7):
mmu-miR-24-3p, mmu-miR-15a-5p, mmu-miR-301b-3p, mmu-miR-181a-5p, mmu-miR-30e-5p, mmu-miR-17-5p, mmu-miR-541-5p
